Organism: Rattus norvegicus
Source: Alliance of Genome Resources disease annotations
Evidence codes: IEA electronic annotation

Associated genes (2):
- Bcor (BCL6 co-repressor): implicated via orthology, IEA based on BCOR (Hsa)
- Naa10 (N(alpha)-acetyltransferase 10, NatA catalytic subunit): implicated via orthology, IEA based on NAA10 (Hsa)

Disease: syndromic microphthalmia 1
A syndromic microphthalmia characterized by unilateral or bilateral microphthalmia or anophthalmia and defects in the skeletal and genitourinary system that has material basis in mutation in the NAA10 gene on chromosome Xq28.
Identifier: DOID:0111799
Synonyms: ANOP1; anophthalmia - microphthalmia; Lenz dysmorphogenic syndrome; Lenz dysplasia; Lenz microphthalmia; Lenz microphthalmia syndrome
Parent terms: is a syndromic microphthalmia; is a Anophthalmia; is a X-Linked Intellectual Developmental Disorders
